# protein localization to cell surface

Organism: Homo sapiens
Source: Gene Ontology annotations
Aspect: biological process
Evidence codes: IBA biological aspect of ancestor; IDA direct assay; IEA electronic annotation; IMP mutant phenotype; ISS sequence or structural similarity

A process in which a protein is transported to, or maintained in, a location within the external part of the cell wall and/or plasma membrane.

Genes annotated directly (23):
- FGF10 (fibroblast growth factor 10): involved in, IDA PMID:17449030
- GPIHBP1 (glycosylphosphatidylinositol anchored high density lipoprotein binding protein 1): involved in, ISS PMID:20620994
- CTNNB1 (catenin beta 1): involved in, IMP PMID:20086044
- FCN1 (ficolin 1): involved in, IDA (occurs in granulocyte; occurs in mononuclear leukocyte) PMID:20400674
- PLAUR (plasminogen activator, urokinase receptor): involved in, IDA PMID:1689240
- GGA3 (golgi associated, gamma adaptin ear containing, ARF binding protein 3): involved in, IMP PMID:27901063; IBA; IEA
- FLNA (filamin A): involved in, IDA PMID:18322202
- STX4 (syntaxin 4): involved in, ISS
- GGA1 (golgi associated, gamma adaptin ear containing, ARF binding protein 1): involved in, IDA PMID:27901063; IBA; IEA
- RIC3 (RIC3 acetylcholine receptor chaperone): involved in, IBA
- GGA2 (golgi associated, gamma adaptin ear containing, ARF binding protein 2): involved in, IDA PMID:27901063; IBA; IEA
- ANK2 (ankyrin 2): involved in, ISS
- USP4 (ubiquitin specific peptidase 4): involved in, IDA PMID:16339847
- CD177 (CD177 molecule): involved in, IMP (has input PRTN3) PMID:17244676; IMP (has input PRTN3) PMID:18462208
- VPS54 (VPS54 subunit of GARP complex): involved in, IEA
- JAM3 (junctional adhesion molecule 3): involved in, IMP (occurs in retinal pigment epithelial cell) PMID:19060272
- MESD (mesoderm development LRP chaperone): involved in, ISS
- FGF7 (fibroblast growth factor 7): involved in, IDA PMID:17449030
- EMP2 (epithelial membrane protein 2): involved in, IMP PMID:16216233; ISS; IEA
- PTPRK (protein tyrosine phosphatase receptor type K): involved in, IDA PMID:18276111; IEA
- VCL (vinculin): involved in, IMP PMID:20086044
- ANGPT1 (angiopoietin 1): involved in, IDA PMID:19615361
- PTPRU (protein tyrosine phosphatase receptor type U): involved in, IDA PMID:16574648; IEA

Genes annotated directly: involved in, ISS; IEA (4):
- FBLN5 (fibulin 5)
- PRRT1 (proline rich transmembrane protein 1)
- ARF6 (ARF GTPase 6)
- UNC50 (unc-50 inner nuclear membrane RNA binding protein)

Identifier: GO:0034394
Synonyms: protein localisation at cell surface; protein localization at cell surface
Parent terms: is a intracellular protein localization
